2-amino-1-methyl-6-phenylimidazo(4,5-b)pyridine
Homo sapiens, Harmonizome dataset CTD Gene-Chemical Interactions

Link: http://ctdbase.org/detail.go?type=chem&acc=C049584
Set type: chemical
Association: gene-chemical associations by manual literature curation
Measurement: association by literature curation

Genes (98):
PGR, CASP3, PHB1, POLK, MYC, HPRT1, CYP1B1, POR, INS, NAT1, MCM7, GSTA1, CYP2D6, AHRR, CYP1A1, MAP2K2, AHR, ABCC2, HRAS, PIM1, NOX1, RASGRF2, GSTM1, ESR1, CAT,
CTNNB1, CYP1A2, H3-4, CYP3A4, SULT1A1, CDKN1A, XPA, FOS, CDK4, MAP2K1, RAF1, CEBPB, RB1, JUN, CCNH, POLH, COMT, CCND1, APC, MLH1, PTGS1, APRT, MSH2, MAPK3, IL2,
IL6ST, CDKN2A, ABCG2, CYP2C19, DDC, MAPK1, CDH1, PDGFA, CTSD, SULT1A2, UGT1A1, STAT5A, PTEN, ALB, UGT1A, BAX, GPX2, MSH6, HBB, TP53, CCNA2, HIF1A, KDM1A, MDM2, MMP9,
EPS8L3, PIK3R1, RASA1, ORM1, PRL, RBP1, TNF, MKI67, PTGS2, GSTP1, NOS2, BRCA1, SP1, OAT, DNMT1, BCL2, SULT1A3, NAT2, CCNB1, ESR2, GSTT1, MMP2, ID4
